GO term: serine-type endopeptidase inhibitor activity
Species: Macaca mulatta
Database: Gene Ontology annotations
Description: Binds to and stops, prevents or reduces the activity of a serine-type endopeptidase.
Identifier: GO:0004867
Parent terms: is a endopeptidase inhibitor activity
Aspect: molecular function
Evidence codes: IBA biological aspect of ancestor; IEA electronic annotation

Genes annotated directly: enables, IEA (60):
AGRN, ANXA2, APLP2, C6, CFI, COL28A1, COL6A3, CRIM1, FST, FSTL1, FSTL3, FSTL4, FSTL5, FURIN, HTRA1, HTRA3, HTRA4, IGFBP7, IGFBPL1, ITIH1, ITIH2, ITIH3, ITIH4, ITIH5, ITIH6,
KAZALD1, LOC693357, LOC702046, PAPLN, RECK, SLCO1A2, SLCO1B1, SLCO1B3, SLCO1C1, SLCO2A1, SLCO2B1, SLCO3A1, SLCO4A1, SLCO4C1, SLCO5A1, SLCO6A1, SMOC1, SMOC2, SPARC, SPARCL1, SPINK1, SPINK13, SPINK2, SPINK4, SPINK8,
SPINLW1, SPINT4, SPOCK1, SPOCK2, SPOCK3, TMEFF1, TMEFF2, WFDC8, WFIKKN1, WFIKKN2

Genes annotated directly: enables, IEA; IBA (11):
AMBP, APP, SERPINB6, SERPINB9, SERPINC1, SERPINE1, SERPINE2, SERPINF2, SPINT1, SPINT2, TFPI

Genes annotated directly: enables, IBA (27):
A0A1D5QEU7, AGT, HRG, LOC106994543, LOC701220, LOC701315, PI3, SERPINA11, SERPINA12, SERPINA3, SERPINA4, SERPINA5, SERPINA6, SERPINA7, SERPINB10, SERPINB11, SERPINB5, SERPINB7, SERPINE3, SERPINF1, WFDC10A, WFDC10B, WFDC11, WFDC12, WFDC13,
WFDC5, WFDC9

Genes annotated directly: enables, IBA; IEA (22):
- PCSK1N (proprotein convertase subtilisin/kexin type 1 inhibitor)
- SERPINB2 (serpin family B member 2)
- SPINK6 (serine peptidase inhibitor Kazal type 6)
- SERPINA9 (serpin family A member 9)
- SPINT3 (serine peptidase inhibitor, Kunitz type 3)
- SERPIND1 (serpin family D member 1)
- SERPINB1 (serpin family B member 1)
- SLPI (secretory leukocyte peptidase inhibitor)
- SPINK14 (serine peptidase inhibitor Kazal type 14 (putative))
- SERPINB8 (serpin family B member 8)
- TFPI2 (tissue factor pathway inhibitor 2)
- SPINK5 (serine peptidase inhibitor Kazal type 5)
- LOC701920 (serpin peptidase inhibitor, clade B (ovalbumin), member 6-like)
- WFDC2 (WAP four-disulfide core domain 2)
- SERPINA1 (serpin family A member 1)
- SERPINI1 (serpin family I member 1)
- SERPINB12 (serpin family B member 12)
- SPINK7 (serine peptidase inhibitor Kazal type 7)
- SERPINH1 (serpin family H member 1)
- SERPING1 (serpin family G member 1)
- SPINK9 (serine peptidase inhibitor Kazal type 9)
- SERPINA10 (serpin family A member 10)
